common bile duct disease
Homo sapiens, Alliance of Genome Resources disease annotations

A bile duct disease that is located in the common bile duct.

Identifier: DOID:4137
Synonyms: common bile duct diseases; common bile duct disorder
Parent terms: is a bile duct disease
Child terms with annotated genes: common bile duct neoplasm (8)
Evidence codes: IEA electronic annotation

Associated genes (3):
- SLC25A12 (solute carrier family 25 member 12): implicated via orthology, IEA based on AGC1 (Sce)
- SLC25A13 (solute carrier family 25 member 13): implicated via orthology, IEA based on AGC1 (Sce)
- SLC25A18 (solute carrier family 25 member 18): implicated via orthology, IEA based on AGC1 (Sce)

Further genes annotated to more specific terms (8):
APOB FSCN1 MSLN MTAP MUC1 MUC4 MUC5AC TYMP
